Organism: Homo sapiens
Source: Harmonizome dataset GAD Gene-Disease Associations
Set type: disease
Association: gene-disease associations curated from genetic association studies
Measurement: genetic association by data aggregation from genome-wide association and other genetic association studies

Genes (6):
- IL1B (interleukin 1 beta)
- IL10 (interleukin 10)
- TNF (tumor necrosis factor)
- IL1A (interleukin 1 alpha)
- HLA-DRB1 (major histocompatibility complex, class II, DR beta 1)
- HLA-DQA1 (major histocompatibility complex, class II, DQ alpha 1)

Gene list: dermatomyositis
A myositis and is_a dermatitis that results_in inflammation located_in muscle and located_in skin. The disease may result from either a viral infection or an autoimmune reaction.. A subacute or chronic inflammatory disease of muscle and skin, marked by proximal muscle weakness and a characteristic skin rash. The illness occurs with approximately equal frequency in children and adults. The skin lesions usually take the form of a purplish rash (or less often an exfoliative dermatitis) involving the nose, cheeks, forehead, upper trunk, and arms. The disease is associated with a complement mediated intramuscular microangiopathy, leading to loss of capillaries, muscle ischemia, muscle-fiber necrosis, and perifascicular atrophy. The childhood form of this disease tends to evolve into a systemic vasculitis. Dermatomyositis may occur in association with malignant neoplasms. (From Adams et al., Principles of Neurology, 6th ed, pp1405-6) (Experimental Factor Ontology, EFO_0000398)
